DNAAF6 (Homo sapiens): relations recorded in MSigDB transcription factor motif sets

DNAAF6 has its expression controlled by ARNT; BPTF; MAX; MYC; NR3C1.